# dentatorubral-pallidoluysian atrophy

Organism: Rattus norvegicus
Source: Rat Genome Database disease ontology annotations
Evidence codes: ISO sequence orthology

An autosomal dominant cerebellar ataxia that has material basis in expansion of CAG triplet repeats (glutamine) encoding a polyglutamine tract in the atrophin-1 protein.

Genes annotated directly (1):
- Atn1 (atrophin 1): ISO from OMIM

Identifier: DOID:0060162
Synonyms: ataxia, chorea, seizures, and dementia; DRPLA; Haw River syndrome; HRS; myoclonic epilepsy with choreoathetosis; Naito Oyanagi disease
Parent terms: is a autosomal dominant cerebellar ataxia; is a progressive myoclonus epilepsy
